Gene set: Glutamate Overdose and Aura Effect in Migraine Type 2
Species: Homo sapiens
Database: Enrichr library Elsevier Pathway Collection
Set type: genes taking part in a curated pathway
Resource: http://www.transgene.ru/disease-pathways/

Genes (19):
- ATP1A2 (ATPase Na+/K+ transporting subunit alpha 2)
- ATP1B2 (ATPase Na+/K+ transporting subunit beta 2)
- CAMK2A (calcium/calmodulin dependent protein kinase II alpha)
- GLS (glutaminase)
- KCNMA1 (potassium calcium-activated channel subfamily M alpha 1)
- PLA2G4A (phospholipase A2 group IVA)
- SLC17A6 (solute carrier family 17 member 6)
- SLC17A7 (solute carrier family 17 member 7)
- SLC17A8 (solute carrier family 17 member 8)
- SLC1A2 (solute carrier family 1 member 2)
- SLC1A3 (solute carrier family 1 member 3)
- SLC1A5 (solute carrier family 1 member 5)
- SLC38A1 (solute carrier family 38 member 1)
- SLC38A3 (solute carrier family 38 member 3)
- SLC7A6 (solute carrier family 7 member 6)
- SNAP25 (synaptosome associated protein 25)
- SNAPIN (SNAP associated protein)
- STX1A (syntaxin 1A)
- SYT7 (synaptotagmin 7)
